# inviable after spore germination, single or double cell division, elongated multiseptate cell

Organism: Schizosaccharomyces pombe
Source: PomBase single-locus phenotype annotations

A phenotype in which a spore germinates to produce a cell that is elongated, has more than one septum, and undergoes one or two rounds of cell division.

Genes whose perturbation gives this phenotype (2):
- smc5 (Smc5-6 complex SMC P-loop ATPase subunit Smc5): smc5delta (deletion, microscopy) PMID:10747036
- cyk3 (cytokinesis protein Cyk3): cyk3delta (deletion, microscopy) PMID:22573890

Identifier: FYPO:0004076
Synonyms: inviable following spore germination, single or double cell division, elongated multiseptate cell; inviable germinated spore, single or double cell division, elongated multiseptate cell; lethal after spore germination, single or double cell division, elongated multiseptate cell
Parent terms: is a elongated multiseptate vegetative cell; is a inviable after spore germination, single or double cell division, elongated cell
Child terms with annotated genes: inviable after spore germination, single or double cell division, elongated multiseptate cell with fragmented nucleus (1)
